microRNA set: GO0061031 endodermal digestive tract morphogenesis
Species: Rattus norvegicus
Database: miEAA, miRWalk GO mature

microRNAs (1):
- rno-miR-494-3p
